Organism: Mus musculus
Source: MSigDB 2026.2.Mm, GO biological process

Members (92):
Aadat Aasdhppt Abat Acly Acmsd Acot4 Acot8 Acsf3 Adss1 Adss2 Aldh18a1 Aldh1a1 Aldh1l1 Aldh1l2 Aldh5a1 Asl Aspa Ass1 Atic Bloc1s6 Col6a1 Cs Csl D2hgdh Ddo
Dglucy Dhfr Dld Dlst Fahd1 Fahd2a Fh1 Folh1 Folr1 Fpgs Gad1 Gad2 Gclc Gclm Ggt1 Gls Glud1 Glul Got1 Got1l1 Got2 Gpt2 Grhpr Haao Hoga1
Htt Idh1 Idh2 Ido1 Kmo Kynu L2hgdh Mdh1 Mdh1b Mdh2 Me1 Me3 Mrps36 Mthfd1 Mthfd2l Mthfsl Mtrr Nags Nat8l Nit2 Nr1h4 Oat Ogdh Ogdhl Pck1
Pck2 Phyh Pycr1 Pycr2 Pycr3 Qprt Rimkla Rimklb Sdha Sdhb Shmt1 Slc38a8 Srd5a2 Sucla2 Suclg1 Suclg2 Tat

Set: GOBP_DICARBOXYLIC_ACID_METABOLIC_PROCESS
dicarboxylic acid metabolic process
Exact source: GO:0043648
